KLF13 (KLF transcription factor 13)
Homo sapiens, ChEA3 tissue library, adipose

Content: genes co-expressed with the factor in samples of this tissue

Co-expressed genes (300):
RXRA ADD1 CNOT12 RAPGEF1 SNX33 KLHL36 ARHGEF10L ZER1 TOB2 TOM1L2 SUN2 ECE1 SUPT6H BRD2 HTT PIP4K2B ZC3H7B MLLT6 TADA2B MAVS ATXN1L PHF2 TBC1D16 AKT2 RP5-966M1.6
CYTH3 CASKIN2 CTDSP2 MAP3K6 CDC42BPB CRTC1 ABR KDM2A PRRC2B USP19 DGCR2 ACSS1 POLR2A ACVR1B FGFR1 KANK2 CYB561D1 TBC1D9B TUBGCP6 KIF1C H6PD MAU2 RAB11FIP3 SF3A1 PRPF8
EPHB4 AP5B1 RP4-816N1.8 SIDT2 PLEKHM1 EXOC7 UBN1 MYO1C DNAJC14 FAM168B CSNK1D SUPT5H ITPKB DAB2IP AKNA ZNF783 JADE2 PLXNA2 PPP1R16B SEMA6C BMP8B C6orf89 SMARCD2 MAML1 TMEM63A
ZNF276 JMJD7-PLA2G4B UPF1 NBEAL2 CIC PI4KA RGP1 TLN1 ZNF862 DGKQ TNPO2 TSPAN14 TNS2 STAT3 POLG SMARCC2 AOC3 ARRB1 KHNYN CCDC97 PISD SOCS7 PLXND1 PLEKHO2 TSPAN9
TAOK2 PLEKHM2 TECPR1 HDAC7 CC2D1A PHLDB1 FLII TEF ABCA3 IQSEC1 SMG5 ZCCHC24 VPS39 KLHL21 C15orf62 ZNF592 MED22 MINK1 FAM53B ZNF423 NPR1 ARHGEF11 ITGA7 FGD3 CAMK2G
TSC2 NDST1 DRG2 TPPP PACS2 TSKU STX16-NPEPL1 PPARD COQ8B STAT5A WDTC1 PPM1F GPR153 PER1 ZNF496 TMEM185A ARHGAP35 TRIM65 MAP4K2 KIAA0319L BAZ2A CNNM3 STAT6 FBLN2 DNM2
HDAC5 SLC12A4 CRAMP1 MLXIP FURIN FAM131A TNK2 NISCH SLC46A1 RTL5 SETD1B LARP1 BCL2L13 GRK2 SLIT3 NUMA1 HIP1R PGGHG INTS15 ZHX3 ITPK1 ZNF517 RGL3 HEYL PBXIP1
LRP5 ZNF687 TBC1D2B SLC12A9 BAIAP3 USP36 FBXO31 MAP4 FYCO1 LTB4R2 MPRIP EHBP1L1 PLIN4 PLD2 PDGFRB NOP9 MARCHF8 WWP2 STIM1 AC087163.2 ADCY6 PRKCD MTHFR BCR SNRNP200
SH3BP2 ZMIZ1 TMEM127 MCM3AP MEF2D STRN4 FBXL8 ZNF319 TRARG1 RGS12 FCSK LAMB2 TATDN2 FAM78A SBK3 BBS1 CD99L2 GPR107 NHSL3 PTPRF GRAMD4 NUDCD3 CA15P1 GAK CCDC88C
ZBTB47 OSBPL5 RNF216 INTS11 PTK2B VARS2 MKRN2OS HIRA STAG3L5P GRB10 MAN2C1 RPAP1 ARHGEF17 HSPG2 NFE2L1 MGAT1 PI4KB ANKRD33B NUDT16 KIF26A GIT1 INO80B RNASE10 LYNX1 LRIG1
EP400 AXIN1 ZBTB22 AFG2B GNL1 TBXA2R EPN2 SHC2 DOC2B NATD1 PIEZO1 ZNF219 NMT1 DAAM2 ZNF142 SDCBP2 UNC13B TEX11 ZNF512B ABCD1 RTL6 SCML4 LENG8 EPAS1 SGSM3
DCHS1 RNF31 SKI THRA ZFP36L2 PCDHGB7 FHIP2B PRR5 DNAJC5 SLC5A10 MXD4 SMCR8 LSR SYVN1 PIGG LZTR1 ADAMTSL4 MAP3K3 ANGEL1 NCKIPSD RALGDS ANO9 ZCCHC14 CEP170B TOLLIP
